Organism: Pseudomonas aeruginosa PAO1
Source: Gene Ontology annotations
Aspect: biological process
Evidence codes: IBA biological aspect of ancestor

Genes annotated directly (1):
- betB (betaine aldehyde dehydrogenase): involved in, IBA

GO term: glycine betaine biosynthetic process
The chemical reactions and pathways resulting in the formation of glycine betaine, N-trimethylglycine.
Identifier: GO:0031456
Synonyms: glycine betaine anabolism; glycine betaine biosynthesis; glycine betaine formation; glycine betaine synthesis; N-trimethylglycine biosynthesis; N-trimethylglycine biosynthetic process
Parent terms: is a amino-acid betaine biosynthetic process
